Mixed anxiety and depressive disorder
Homo sapiens, Enrichr library DisGeNET

Set type: genes associated with a disease
Resource: https://www.disgenet.org

Genes (43):
TAC1, OXTR, MTHFR, PSMD9, HTR1A, COMT, FMR1, MAOA, DCTN4, GTF2H1, F3, NOS1, HTR2A, SLC6A4, PMCH, P2RX7, OPRK1, ICAM1, CRH, PDYN, FOXD3, PLXNA2, NUP62, LINC02210-CRHR1, REN,
SQSTM1, DNASE1L3, HTR1B, DSTN, CRHR1, GRIK4, TXN, OXT, ALLC, ALDH2, LTBP3, DRD2, GSN, CRHR2, KHDRBS1, IL6, TPH2, THOP1
